Phenotype: Delayed gross motor development
Species: Homo sapiens
Database: Human Phenotype Ontology gene annotations
Description: A type of motor delay characterized by a delay in acquiring the ability to control the large muscles of the body for walking, running, sitting, and crawling.
Identifier: HP:0002194
Synonyms: Delayed attainment of gross motor milestones; Delayed attainment of gross motor skills; Delayed development of gross motor milestones; Delayed development of gross motor skills; Delayed gross motor milestones; Delayed gross motor skills
Parent terms: is a Motor delay
Child terms with annotated genes: Delayed ability to stand (24); Delayed ability to sit (109); Delayed ability to walk (366); Delayed ability to roll over (24); Delayed ability to crawl (15); Delayed ability to walk with support (2)
Further genes annotated only to more specific terms: 358

Genes with this phenotype in their diseases (192):
- SPARC: osteogenesis imperfecta type 17 (OMIM:616507, 1/2)
- GJA1: oculodentodigital dysplasia, autosomal recessive (OMIM:257850, 1/2)
- MMAB (metabolism of cobalamin associated B): methylmalonic aciduria, cblB type (OMIM:251110, 1/1)
- TUBA1A: Congenital fibrosis of extraocular muscles (ORPHA:45358, occasional)
- MINPP1: pontocerebellar hypoplasia, type 16 (OMIM:619527, 8/8)
- FASTKD5: (OMIM:621431, 1/1)
- OTUD6B: intellectual developmental disorder with dysmorphic facies, seizures, and distal limb anomalies (OMIM:617452, 9/12)
- ITPR3: immunodeficiency 133 (OMIM:621254, 2/2)
- KMT2C: Kleefstra syndrome due to a point mutation (ORPHA:261652, occasional)
- FDXR: Optic atrophy-ataxia-peripheral neuropathy-global developmental delay syndrome (ORPHA:543470, very frequent); multiple mitochondrial dysfunctions syndrome 9B (OMIM:620887, 1/1)
- BMP1: osteogenesis imperfecta type 13 (OMIM:614856)
- COL2A1: Torrance type platyspondylic dysplasia (OMIM:151210, 1/2)
- CFAP20: retinitis pigmentosa 107 (OMIM:621587, 1/1)
- DNASE2 (deoxyribonuclease 2, lysosomal): autoinflammatory-pancytopenia syndrome due to DNASE2 deficiency (OMIM:619858, 1/1)
- FGF3: deafness with labyrinthine aplasia, microtia, and microdontia (OMIM:610706, 9/9)
- TAFAZZIN: Barth syndrome (ORPHA:111, frequent)
- MYH7: Classic multiminicore myopathy (ORPHA:324604, frequent)
- UBE2A: X-linked intellectual disability, Nascimento type (ORPHA:163956, very frequent)
- WSB2: Luo-Agrawal neurodevelopmental syndrome (OMIM:621552, 4/5)
- KY: Kyphoscoliosis-lateral tongue atrophy-hereditary spastic paraplegia syndrome (ORPHA:496689, frequent)
- GRIN1: Bilateral generalized polymicrogyria (ORPHA:208447, very frequent)
- TNNT1 (troponin T1, slow skeletal type): nemaline myopathy 5B, autosomal recessive, childhood-onset (OMIM:620386, 3/4); nemaline myopathy 5 (OMIM:605355, 6/6)
- CDC40: pontocerebellar hypoplasia, type 15 (OMIM:619302, 9/9)
- SPTBN4: neurodevelopmental disorder with hypotonia, neuropathy, and deafness (OMIM:617519, 5/5)
- PLOD1: Ehlers-Danlos syndrome, kyphoscoliotic type 1 (OMIM:225400, 15/16); Kyphoscoliotic Ehlers-Danlos syndrome due to lysyl hydroxylase 1 deficiency (ORPHA:1900, occasional)
- TG: thyroid dyshormonogenesis 3 (OMIM:274700, 1/1)
- EP300: Rubinstein-Taybi syndrome due to EP300 haploinsufficiency (OMIM:613684)
- ABCB7 (ATP binding cassette subfamily B member 7): X-linked sideroblastic anemia and spinocerebellar ataxia (ORPHA:2802, frequent)
- EHMT1: Kleefstra syndrome due to a point mutation (ORPHA:261652, occasional)
- KMT2A: Wiedemann-Steiner syndrome (ORPHA:319182, frequent)
- PHKB: Glycogen storage disease due to liver and muscle phosphorylase kinase deficiency (ORPHA:79240, occasional)
- MYT1L: intellectual developmental disorder, autosomal dominant 39 (OMIM:616521, 9/9)
- MORC2: developmental delay, impaired growth, dysmorphic facies, and axonal neuropathy (OMIM:619090, 19/20)
- CRELD1: Jeffries-Lakhani neurodevelopmental syndrome (OMIM:620771, 16/18)
- TMTC3: lissencephaly 8 (OMIM:617255, 9/9)
- TRRAP: developmental delay with or without dysmorphic facies and autism (OMIM:618454, 1/1)
- MECR: dystonia, childhood-onset, with optic atrophy and basal ganglia abnormalities (OMIM:617282, 2/7)
- NUBPL: mitochondrial complex I deficiency, nuclear type 21 (OMIM:618242, 1/1)
- GALE: galactose epimerase deficiency (OMIM:230350, 1/1)
- FUCA1: fucosidosis (OMIM:230000, 1/1)
- CLCN3: neurodevelopmental disorder with hypotonia and brain abnormalities (OMIM:619512, 8/8); neurodevelopmental disorder with seizures and brain abnormalities (OMIM:619517, 2/2)
- COL1A1: Ehlers-Danlos syndrome, arthrochalasia type (OMIM:130060)
- ATP1A1: Primary hypomagnesemia-refractory seizures-intellectual disability syndrome (ORPHA:564178, frequent)
- KLC2: Spastic paraplegia-optic atrophy-neuropathy syndrome (ORPHA:320406, frequent)
- DNM1L (dynamin 1L): encephalopathy, lethal, due to defective mitochondrial peroxisomal fission 1 (OMIM:614388, 1/1)
- RUBCN: Autosomal recessive cerebellar ataxia-epilepsy-intellectual disability syndrome due to RUBCN deficiency (ORPHA:404499, very frequent)
- CAMK2A: intellectual developmental disorder, autosomal dominant 53 (OMIM:617798, 12/14)
- NEDD4L: periventricular nodular heterotopia 7 (OMIM:617201, 1/7)
- FKRP: muscular dystrophy-dystroglycanopathy type B5 (OMIM:606612)
- LNPK (lunapark, ER junction formation factor): neurodevelopmental disorder with epilepsy and hypoplasia of the corpus callosum (OMIM:618090, 3/3)
- LRRC7: autosomal dominant intellectual developmental disorder 77 (OMIM:621415, 6/6)
- SNX14: Intellectual disability-coarse face-macrocephaly-cerebellar hypotrophy syndrome (ORPHA:397709, very frequent); autosomal recessive spinocerebellar ataxia 20 (OMIM:616354, 22/22)
- PPP2R1A: Houge-Janssens syndrome 2 (OMIM:616362, 1/3)
- CCBE1: Hennekam lymphangiectasia-lymphedema syndrome 1 (OMIM:235510, 1/7)
- CWC27: Brachydactyly-short stature-retinitis pigmentosa syndrome (ORPHA:166035, occasional)
- MTMR14: Autosomal dominant centronuclear myopathy (ORPHA:169189, frequent)
- DNAJC19: Dilated cardiomyopathy with ataxia (ORPHA:66634, frequent)
- MEG3: Kagami-Ogata syndrome due to maternal 14q32.2 hypermethylation (ORPHA:254534, occasional)
- DNM2: Autosomal dominant centronuclear myopathy (ORPHA:169189, frequent)
- CDH2: agenesis of corpus callosum, cardiac, ocular, and genital syndrome (OMIM:618929, 1/8)
- MESD: osteogenesis imperfecta, type 20 (OMIM:618644, 5/5)
- PNP (purine nucleoside phosphorylase): purine nucleoside phosphorylase deficiency (OMIM:613179, 1/1)
- SELENON: Classic multiminicore myopathy (ORPHA:324604, frequent)
- NAA10: Ogden syndrome (ORPHA:276432, occasional)
- TUBB2B: Congenital fibrosis of extraocular muscles (ORPHA:45358, occasional)
- FIG4: Bilateral parasagittal parieto-occipital polymicrogyria (ORPHA:208441, very frequent)
- TGFB3: Rienhoff syndrome (OMIM:615582, 1/1)
- SLC9A6: Christianson syndrome (ORPHA:85278, frequent)
- TUBB3: Cortical dysgenesis with pontocerebellar hypoplasia due to TUBB3 mutation (ORPHA:300570, frequent); Congenital fibrosis of extraocular muscles (ORPHA:45358, occasional)
- TNRC6B: global developmental delay with speech and behavioral abnormalities (OMIM:619243, 12/17)
- TTN: Classic multiminicore myopathy (ORPHA:324604, frequent)
- LRP4: Cenani-Lenz syndactyly syndrome (OMIM:212780, 1/10)
- PGAP3: hyperphosphatasia with impaired intellectual development syndrome 4 (OMIM:615716, 5/5)
- LARS1: infantile liver failure syndrome 1 (OMIM:615438, occasional)
- TRNT1: congenital sideroblastic anemia-B-cell immunodeficiency-periodic fever-developmental delay syndrome (OMIM:616084)
- TIMM50: 3-methylglutaconic aciduria type 9 (ORPHA:505216, very frequent)
- CACNA1G: spinocerebellar ataxia 42, early-onset, severe, with neurodevelopmental deficits (OMIM:618087, 4/4)
- GALNT2: congenital disorder of glycosylation, type iit (OMIM:618885, 5/7)
- BCAS3: Hengel-Maroofian-Schols syndrome (OMIM:619641, 15/15)
- SUPT16H (SPT16 homolog, facilitates chromatin remodeling subunit): neurodevelopmental disorder with dysmorphic facies and thin corpus callosum (OMIM:619480, 5/5)
- AMPD2: Autosomal recessive spastic paraplegia type 63 (ORPHA:401805, frequent)
- SMC1A: Atypical Rett syndrome (ORPHA:3095, occasional)
- KIDINS220: Spastic paraplegia-intellectual disability-nystagmus-obesity syndrome (ORPHA:521390, frequent)
- COL1A2: Ehlers-Danlos syndrome, arthrochalasia type, 2 (OMIM:617821)
- KIF21A (kinesin family member 21A): Congenital fibrosis of extraocular muscles (ORPHA:45358, occasional)
- PTEN: Bannayan-Riley-Ruvalcaba syndrome (ORPHA:109, occasional)
- OGDH: oxoglutaricaciduria (OMIM:203740, 1/2)
- DLAT: pyruvate dehydrogenase E2 deficiency (OMIM:245348)
- SYNE1: arthrogryposis multiplex congenita 3, myogenic type (OMIM:618484, 2/2)
- CLPB: 3-methylglutaconic aciduria-neonatal cataract-neurologic involvement-congenital neutropenia syndrome (ORPHA:445038, frequent)
- MSL2: Karayol-Borroto-Haghshenas neurodevelopmental syndrome (OMIM:620985, 1/1)
- PRIM1 (DNA primase subunit 1): primordial dwarfism-immunodeficiency-lipodystrophy syndrome (OMIM:620005, 1/5)
- PLEC: Plectin-related limb-girdle muscular dystrophy R17 (ORPHA:254361, occasional)
- MED16: Guillouet-Gordon syndrome (OMIM:621220, 2/2)
- TRAPPC6B: neurodevelopmental disorder with microcephaly, epilepsy, and brain atrophy (OMIM:617862, 6/6)
- NPHP1 (nephrocystin 1): Joubert syndrome with renal defect (OMIM:609583, 2/2)
- MED13 (mediator complex subunit 13): intellectual developmental disorder 61 (OMIM:618009, 6/13)
- MBTPS1: spondyloepiphyseal dysplasia, kondo-fu type (OMIM:618392, 1/1)
- RTL1: Kagami-Ogata syndrome due to maternal 14q32.2 hypermethylation (ORPHA:254534, occasional)
- SELENOI: Autosomal recessive complex spastic paraplegia due to Kennedy pathway dysfunction (ORPHA:506353, obligate)
- CLCN7: hypopigmentation, organomegaly, and delayed myelination and development (OMIM:618541, 2/2)
- BIN1: Autosomal dominant centronuclear myopathy (ORPHA:169189, frequent)
- PHEX: X-linked dominant hypophosphatemic rickets (OMIM:307800, 1/1)
- LRP5: Osteoporosis-pseudoglioma syndrome (ORPHA:2788, occasional)
- PPIB: osteogenesis imperfecta type 9 (OMIM:259440, 3/3)
- CFL2 (cofilin 2): nemaline myopathy 7 (OMIM:610687, 4/4)
- COL25A1: Congenital fibrosis of extraocular muscles (ORPHA:45358, occasional)
- HNRNPC: intellectual developmental disorder, autosomal dominant 74 (OMIM:620688, 4/4)
- FLRT1: Spastic paraplegia-optic atrophy-neuropathy syndrome (ORPHA:320406, frequent)
- POMT2: POMT2-related limb-girdle muscular dystrophy R14 (ORPHA:206559, frequent)
- TSEN15: pontocerebellar hypoplasia, type 2F (OMIM:617026, 3/4)
- EIF4A2: neurodevelopmental disorder with hypotonia and speech delay, with or without seizures (OMIM:620455, 13/13)
- RYR1: Autosomal dominant centronuclear myopathy (ORPHA:169189, frequent); Moderate multiminicore disease with hand involvement (ORPHA:178145, frequent)
- YARS1: neurologic, endocrine, and pancreatic disease, multisystem, infantile-onset 2 (OMIM:619418, 7/7)
- SMPD1: Chronic visceral acid sphingomyelinase deficiency (ORPHA:77293, occasional)
- DLK1: Kagami-Ogata syndrome due to maternal 14q32.2 hypermethylation (ORPHA:254534, occasional)
- YWHAZ: Popov-Chang syndrome (OMIM:618428, 1/1)
- PI4KA: Gastrointestinal Defects and Immunodeficiency Syndrome 2 (OMIM:619708, 6/6)
- BCORL1: Shukla-Vernon syndrome (OMIM:301029, 4/5)
- RAB11B (RAB11B, member RAS oncogene family): neurodevelopmental disorder with ataxic gait, absent speech, and decreased cortical white matter (OMIM:617807, 5/5)
- NFIA: brain malformations with or without urinary tract defects (OMIM:613735, 1/1)
- NDST1: intellectual developmental disorder, autosomal recessive 46 (OMIM:616116, 8/8)
- FNIP1: immunodeficiency 93 and hypertrophic cardiomyopathy (OMIM:619705, 3/3)
- CLP1: Pontocerebellar hypoplasia type 10 (ORPHA:411493, very frequent)
- CNTNAP2 (contactin associated protein 2): cortical dysplasia-focal epilepsy syndrome (OMIM:610042, 12/13)
- CCNK: intellectual developmental disorder with hypertelorism and distinctive facies (OMIM:618147, 4/4)
- MYF6: Autosomal dominant centronuclear myopathy (ORPHA:169189, frequent)
- TAMM41: combined oxidative phosphorylation deficiency 56 (OMIM:620139, 1/1)
- TRMU: Mitochondrial myopathy with reversible cytochrome C oxidase deficiency (ORPHA:254864, very rare)
- RNU12: Congenital cerebellar ataxia due to RNU12 mutation (ORPHA:512260, frequent)
- APC2: cortical dysplasia, complex, with other brain malformations 10 (OMIM:618677, 12/12)
- SMC3: Cornelia de Lange syndrome 3 (OMIM:610759, 1/3)
- PHOX2A: Congenital fibrosis of extraocular muscles (ORPHA:45358, occasional)
- NTNG1: Atypical Rett syndrome (ORPHA:3095, occasional)
- CACNA1C: neurodevelopmental disorder with hypotonia, language delay, and skeletal defects with or without seizures (OMIM:620029, 1/1)
- ALG12: ALG12-CDG (ORPHA:79324, frequent)
- SUCLA2: Mitochondrial DNA depletion syndrome, encephalomyopathic form with methylmalonic aciduria (ORPHA:1933, very frequent); mitochondrial DNA depletion syndrome, encephalomyopathic form with methylmalonic aciduria (OMIM:612073)
- TET3: Beck-Fahrner syndrome (OMIM:618798, 10/10)
- FRMPD4: intellectual developmental disorder, X-linked 104 (OMIM:300983, 6/6)
- MPV17: mitochondrial DNA depletion syndrome 6 (hepatocerebral type) (OMIM:256810, 1/3)
- SCO2: cardioencephalomyopathy, fatal infantile, due to cytochrome c oxidase deficiency 1 (OMIM:604377, 3/4)
- GJC2: Autosomal recessive spastic paraplegia type 44 (ORPHA:320401, occasional)
- PLAA: neurodevelopmental disorder with progressive microcephaly, spasticity, and brain anomalies (OMIM:617527, 6/6)
- KDM2B: neurodevelopmental disorder with congenital cardiac defects and variable renal and ocular abnormalities (OMIM:621474, 1/1)
- RFC4: Morimoto-Ryu-Malicdan neuromuscular syndrome (OMIM:621010, 5/8)
- CTNNA2: cortical dysplasia, complex, with other brain malformations 9 (OMIM:618174, 7/7)
- DPH2: developmental delay with short stature, dysmorphic facial features, and sparse hair 2 (OMIM:620062, 3/3)
- KIF14: microcephaly 20, primary, autosomal recessive (OMIM:617914, 2/6)
- TK2: mitochondrial DNA depletion syndrome, myopathic form (OMIM:609560)
- DMD (dystrophin): Duchenne muscular dystrophy (OMIM:310200, 1/1)
- MFN2: Charcot-Marie-Tooth disease, axonal, autosomal recessive, type 2a2b; (OMIM:617087)
- TAF1: X-linked intellectual disability-global development delay-facial dysmorphism-sacral caudal remnant syndrome (ORPHA:480907, very frequent); intellectual developmental disorder, X-linked, syndromic 33 (OMIM:300966, 10/10)
- FOXP1: intellectual disability-severe speech delay-mild dysmorphism syndrome (OMIM:613670, 1/1)
- KIAA0753: short-rib thoracic dysplasia 21 without polydactyly (OMIM:619479, 3/3)
- GLS: global developmental delay, progressive ataxia, and elevated glutamine (OMIM:618412, 3/3)
- KAT8: Li-Ghorbani-Weisz-Hubshman syndrome (OMIM:618974, 9/9)
- GABBR2: Atypical Rett syndrome (ORPHA:3095, occasional)
- DSE: Musculocontractural Ehlers-Danlos syndrome (ORPHA:2953, very frequent); Ehlers-Danlos syndrome, musculocontractural type 2 (OMIM:615539, 1/1)
- WLS: Zaki syndrome (OMIM:619648, 6/10)
- ITPR1: spinocerebellar ataxia type 29 (OMIM:117360, 1/4); Spinocerebellar ataxia type 29 (ORPHA:208513, very frequent); aniridia-cerebellar ataxia-intellectual disability syndrome (OMIM:206700, 2/2)
- RBPJ: Adams-Oliver syndrome 3 (OMIM:614814, 1/6)
- TNFRSF11B (TNF receptor superfamily member 11b): juvenile Paget disease (OMIM:239000, 1/1)
- CHST14: Musculocontractural Ehlers-Danlos syndrome (ORPHA:2953, very frequent); Ehlers-Danlos syndrome, musculocontractural type 1 (OMIM:601776, 5/5)
- POGZ: intellectual disability-microcephaly-strabismus-behavioral abnormalities syndrome (OMIM:616364, 80/87)
- NONO (non-POU domain containing octamer binding): Macrocephaly-intellectual disability-left ventricular non compaction syndrome (ORPHA:466791, frequent)
- PAK3: intellectual developmental disorder, X-linked 30 (OMIM:300558, 1/5)
- HOXA1: HOXA1-related syndrome (OMIM:601536, 21/29)
- KDM4B: intellectual developmental disorder, autosomal dominant 65 (OMIM:619320, 6/9)
- CARS1: microcephaly, developmental delay, and brittle hair syndrome (OMIM:618891, 4/4)
- FMR1: Fragile X syndrome (ORPHA:908, frequent)
- CNOT3: intellectual developmental disorder with speech delay, autism, and dysmorphic facies (OMIM:618672)
- TMEM63C: spastic paraplegia 87, autosomal recessive (OMIM:619966, 7/7)
- CHKA: neurodevelopmental disorder with microcephaly, movement abnormalities, and seizures (OMIM:620023, 6/6)
- ASCC3: intellectual developmental disorder, autosomal recessive 81 (OMIM:620700, 3/3)
- KCNK4: facial dysmorphism, hypertrichosis, epilepsy, intellectual/developmental delay, and gingival overgrowth syndrome (OMIM:618381, 2/3)
- GRIA1: intellectual developmental disorder, autosomal dominant 67 (OMIM:619927, 2/4)
- FLVCR1: Posterior column ataxia-retinitis pigmentosa syndrome (ORPHA:88628, occasional)
- HARS1: Usher syndrome type 3B (OMIM:614504, 3/3)
- SLC6A3 (solute carrier family 6 member 3): classic dopamine transporter deficiency syndrome (OMIM:613135, 9/9)
- PDE10A: Childhood-onset benign chorea with striatal involvement (ORPHA:494541)
- KCNA4: microcephaly, cataracts, impaired intellectual development, and dystonia with abnormal striatum (OMIM:618284, 4/4)
- FTSJ1: intellectual developmental disorder, X-linked 9 (OMIM:309549, 1/3)
- ADCY5: Familial dyskinesia and facial myokymia (ORPHA:324588, occasional)
- MT-TE: Mitochondrial myopathy with reversible cytochrome C oxidase deficiency (ORPHA:254864, very rare)
- CDKL5 (cyclin dependent kinase like 5): Atypical Rett syndrome (ORPHA:3095, occasional); CDKL5-deficiency disorder (ORPHA:505652, frequent)
- PHKA2: Glycogen storage disease due to liver phosphorylase kinase deficiency (ORPHA:264580, occasional)
- PHKG2 (phosphorylase kinase catalytic subunit gamma 2): Glycogen storage disease due to liver phosphorylase kinase deficiency (ORPHA:264580, occasional)
- CHST3 (carbohydrate sulfotransferase 3): spondyloepiphyseal dysplasia with congenital joint dislocations (OMIM:143095)
- LIPT2: encephalopathy, neonatal severe, with lactic acidosis and brain abnormalities (OMIM:617668, 1/1)
- MECP2: Atypical Rett syndrome (ORPHA:3095, occasional)
- CIT: microcephaly 17, primary, autosomal recessive (OMIM:617090, 7/7)
- UGGT1: Congenital disorder of glycosylation, type IICC (OMIM:621381, 2/2)

Genes in whose patients this phenotype was looked for and not seen (1):
- RNU4-2 : neurodevelopmental disorder with hypotonia, brain anomalies, distinctive facies, and absent language (OMIM:620851, 0/1)
